Organism: Homo sapiens
Source: Enrichr library Rare Diseases GeneRIF ARCHS4 Predictions
Set type: genes associated with a disease
Resource: https://www.ncbi.nlm.nih.gov/gene/about-generif

Genes (200):
ACSL1, ADAM8, ADGRE5, ALOX5, ANKRD23, ANXA11, AOAH, AP5B1, APOBR, AQP9, ARAP1, ARHGAP27, ARHGAP30, ARRB2, ASB10, ASB2, ATP2A1, BCL3, BCL6, C10orf71, C5AR1, CA3, CACNA1S, CASQ1, CCDC69,
CCR1, CD4, CD53, CEBPB, CKM, CORO1A, COX6A2, CSF2RB, CTDSP1, CTSS, CTSZ, CYTH1, CYTH4, DHRS7C, DNASE1L1, DYSF, EFHD2, EHBP1L1, EHD1, ELF4, ELL, EMILIN2, ENO3, FCGRT, FGR,
FHL3, FITM1, FMNL1, FYCO1, GBP2, GMIP, GNAI2, GPSM3, GRN, HCK, HCLS1, HK3, HLA-A, HLA-B, HLA-E, IFNGR2, IL10RA, IL17RA, IRF1, ITGAX, JPH2, KLHL38, KLHL41, LAPTM5, LCP1,
LDB3, LGALS9, LILRA6, LILRB2, LILRB3, LITAF, LMOD2, LRP10, LRRC14B, LRRC25, LSP1, LYN, MAN2B1, MAPKAPK2, MB, MGAT1, MOB3C, MVP, MX2, MYADML2, MYBPC1, MYBPC2, MYL1, MYLK2, MYO1F,
MYO9B, MYOM1, MYOT, MYOZ1, MYPN, NADK, NCF1, NCF1B, NCF1C, NCF2, NFAM1, NFKB2, NIBAN1, NINJ1, NLRC5, NOD2, OBSCN, OGDH, OGFR, OPTN, OSCAR, PARP10, PEBP4, PERM1, PGAM2,
PIK3AP1, PIK3R5, PILRA, PLEKHO1, PLEKHO2, PPM1M, PPP1R18, PRKACA, PRKCD, PTAFR, PTPN6, PYGM, RAPGEF1, RASSF5, RELB, RHOG, RIN3, RNF19B, RPL3L, RPS6KA1, RXRA, SBNO2, SECTM1, SGCA, SIGLEC9,
SLC15A3, SLN, SMAP2, SMCO1, SMTNL1, SPI1, SQOR, SRL, STAC3, STAT6, STK40, STX11, STXBP2, STYXL2, SVIL, SYPL2, TAP1, TCAP, TCIRG1, TFEB, TGFB1, THEMIS2, TLN1, TLR2, TLR8,
TMBIM1, TMEM127, TMOD4, TNFAIP2, TNFRSF14, TNFRSF1B, TNIP1, TNNC1, TNNC2, TNNI2, TOM1, TRDN, TRIM25, TRIM54, TRIP10, TXLNB, TYMP, UNC93B1, VASP, VSIR, WAS, WDTC1, WI2-1896O14.1, WIPF1, ZNF710

Gene list: Idiopathic myopathy
